# Stargardt disease 4

Organism: Rattus norvegicus
Source: Rat Genome Database disease ontology annotations
Evidence codes: ISO sequence orthology

A stargardt disease that is characterized by decreased central vision, atrophy of the macula and underlying retinal pigment epithelium, and frequent presence of prominent flecks in the posterior pole of the retina and has material basis in heterozygous mutation in the prominin-1 gene on chromosome 4p15.

Genes annotated directly (1):
- Prom1 (prominin 1): ISO from CTD; ISO from OMIM; ISO from ClinVar PMID:24265693

Identifier: DOID:0061239
Synonyms: STGD4
Parent terms: is a Stargardt disease
